microRNA set: GO0006476 protein deacetylation
Species: Homo sapiens
Database: miEAA, miRWalk GO mature

microRNAs (27):
- hsa-let-7c-5p
- hsa-miR-124-3p
- hsa-miR-128-3p
- hsa-miR-132-3p
- hsa-miR-138-5p
- hsa-miR-17-5p
- hsa-miR-181a-5p
- hsa-miR-181b-5p
- hsa-miR-181c-5p
- hsa-miR-192-5p
- hsa-miR-199a-5p
- hsa-miR-215-5p
- hsa-miR-216a-5p
- hsa-miR-217-5p
- hsa-miR-24-3p
- hsa-miR-30a-5p
- hsa-miR-331-3p
- hsa-miR-335-5p
- hsa-miR-34a-5p
- hsa-miR-433-3p
- hsa-miR-449a
- hsa-miR-449b-5p
- hsa-miR-615-3p
- hsa-miR-671-5p
- hsa-miR-7-5p
- hsa-miR-9-5p
- hsa-miR-92a-3p
